branchiomotor neuron axon guidance (GO:0021785)
Mus musculus, miEAA, GO Annotations indirect mature

microRNAs (15):
- mmu-miR-466i-3p
- mmu-miR-329-3p
- mmu-miR-124-3p
- mmu-miR-1969
- mmu-miR-136-5p
- mmu-miR-194-5p
- mmu-miR-5121
- mmu-miR-743b-3p
- mmu-miR-139-3p
- mmu-miR-3967
- mmu-miR-200a-3p
- mmu-miR-34b-5p
- mmu-miR-362-3p
- mmu-miR-743a-3p
- mmu-miR-15a-5p
